Organism: Drosophila melanogaster
Source: FlyBase phenotype annotations (phenotypic class, or the anatomical structure affected)

Genes whose perturbation gives this phenotype (37):
- abd-A (abdominal A): abd-A<m4> PMID:12223408; abd-A<MX1> PMID:12435360
- Abd-B (Abdominal B): Abd-B<D18> (ectopic) PMID:12435360
- betaggt-I (beta subunit of type I geranylgeranyl transferase): βggt-I<S-2554> PMID:16857902
- bib (big brain): bib<1> (embryonic stage) PMID:1295737
- CycA (Cyclin A): CycA<C8LR1> PMID:12756185
- dpp (decapentaplegic): dpp<H46> PMID:15286786
- Dr (Drop): Dr<lacZ-Δ89> (ectopic) PMID:11861486
- fand (fandango): fand<fas-2> PMID:10075841; fand<TK> PMID:10075841
- Ggamma1 (G protein gamma subunit 1): Gγ1<k08017> PMID:16857902
- Hand (hand): Hand<ko> PMID:16467358
- hh (hedgehog): hh<8> PMID:8660881
- Hmgcr (HMG Coenzyme A reductase): Hmgcr<01152> PMID:16857902; Hmgcr<clb2>; Hmgcr<01152> (embryonic stage 17)
- htl (heartless): htl<AB42> PMID:9621429; htl<AB42> PMID:15286786; htl<AB42> PMID:9778498
- lqf (liquid facets): lqf<bE248> (increased number) PMID:15539484; lqf<ARI> (increased number) PMID:15539484; lqf<S011027> (increased number) PMID:15539484; 2 more
- mid (midline): mid<1> PMID:15680363; mid<1> PMID:15922573
- mir-1 (mir-1 stem loop): mir-1<Δ31kb> PMID:16357195
- N (Notch): N<l1N-ts1> (increased number) PMID:15539484; N<l1N-ts1> PMID:15286786; N<unspecified> PMID:10075841
- numb (numb): numb<1> PMID:11020715; numb<2> PMID:11044409
- pnr (pannier): pnr<1> PMID:10572044; pnr<VX6> PMID:12756184; pnr<1> PMID:16455308; 4 more
- pnt (pointed): pnt<Δ88> (ectopic) PMID:12756183; pnt<unspecified> (ectopic, somatic clone) PMID:12756183; pnt<RR112> (ectopic) PMID:12756183; 1 more
- puc (puckered): puc<E69> PMID:12070098
- qm (quemao): qm<L14.4> PMID:16857902
- Rca1 (Regulator of cyclin A1): Rca1<unspecified> PMID:15539484
- robo1 (roundabout 1): robo1<1> PMID:16360689; robo1<4> PMID:16888037
- robo2 (roundabout 2): robo2<8> PMID:16360689; robo2<X123> PMID:16888037
- Sar1 (Secretion-associated Ras-related 1): Sar1<05712> PMID:16857902
- shg (shotgun): shg<R14a> PMID:10075841; shg<k03401> PMID:10075841; shg<2> PMID:16360689
- simj (simjang): simj<01814> PMID:14684833
- sli (slit): sli<2> PMID:16360689; sli<2> PMID:16888037
- sna (snail): sna<twi.g.PE> PMID:7635056
- spdo (sanpodo): spdo<C55> PMID:11020715
- stg (string): stg<2> PMID:12756185
- stumps (stumps): stumps<YY202> PMID:9778498
- tin (tinman): tin<346> PMID:15286786; tin<346> PMID:8101173; tin<EC40> PMID:7915669; 1 more
- ush (u-shaped): ush<1> (ectopic) PMID:10861002; ush<2> (ectopic) PMID:10861002; ush<2> PMID:16455308
- wg (wingless): wg<l-17> PMID:15286786
- zfh1 (Zn finger homeodomain 1): zfh1<2> PMID:16957952

Further genes annotated to more specific terms (35):
- CAP (CAP)
- Creld (Cysteine rich with EGF like domains)
- Delta (delta)
- Dscam1 (Down syndrome cell adhesion molecule 1)
- edl (ETS-domain lacking)
- Egfr (Epidermal growth factor receptor)
- ena (enabled)
- fra (frazzled)
- fzr (fizzy-related)
- jumu (jumeau)
- kuz (kuzbanian)
- LanB1 (LanB1)
- lbe (ladybird early)
- Lmpt (Limpet)
- mam (mastermind)
- Mmp1 (Matrix metalloproteinase 1)
- Mmp2 (Matrix metalloproteinase 2)
- Mp (Multiplexin)
- Msp300 (Muscle-specific protein 300 kDa)
- mys (myospheroid)
- park (parkin)
- polo (polo)
- prc (pericardin)
- pyr (pyramus)
- raw (raw)
- S (Star)
- scb (scab)
- sd (scalloped)
- Set1 (SET domain containing 1)
- spi (spitz)
- trr (trithorax-related)
- trx (trithorax)
- unc-5 (unc-5)
- WASp (WASp)
- Wnt4 (Wnt oncogene analog 4)

Phenotype: dorsal vessel wall cell
Cell that is or will become part of the wall of the dorsal vessel.
Identifier: FBbt:00001666
Parent terms: is a somatic cell
Child terms with annotated genes: cardial cell (13); embryonic cardioblast (32)
